Disease: Familial generalized lipodystrophy
Species: Homo sapiens
Database: DisGeNET, all sources
UMLS: C0221032
Class: Disease or Syndrome

Score 0.3 or more (6):
- BSCL2 (BSCL2 lipid droplet biogenesis associated, seipin)
- AGPAT2 (1-acylglycerol-3-phosphate O-acyltransferase 2)
- CAV1 (caveolin 1)
- CAVIN1 (caveolae associated protein 1)
- PPARG (peroxisome proliferator activated receptor gamma)
- FOS (Fos proto-oncogene, AP-1 transcription factor subunit)

Score 0.1 to 0.3 (6):
LMNA, ZMPSTE24, KCNJ6, LEP, POLR3A, HNRNPUL2-BSCL2

Score below 0.1, mostly text-mined (37):
FBN1 GZMH INSR GARS1 ADIPOQ AGPAT1 ACAT1 ADRB3 AGL APRT CAV3 DMD EMD ETFA GART GCG GH1 GZMB HIF1A HNF4A MAT1A MFAP1 MUC1 PCYT1A PDE3B
PLIN1 SLC2A2 BEST1 SNAP23 AIFM1 LPIN2 SETX LPIN1 NOX1 ANGPTL3 SETD2 SOST
